Regulator: Brdt (bromodomain, testis-specific)
Species: Mus musculus
Database: RegNetwork

Targets (2):
H4c16, Cdk9
